Organism: Homo sapiens
Source: Gene Ontology annotations
Aspect: biological process
Evidence codes: IDA direct assay; IEA electronic annotation

Genes annotated directly (4):
- NT5C (5', 3'-nucleotidase, cytosolic): involved in, IEA
- NT5M (5',3'-nucleotidase, mitochondrial): involved in, IEA
- DERA (deoxyribose-phosphate aldolase): involved in, IEA
- SAMHD1 (SAM and HD domain containing deoxynucleoside triphosphate triphosphohydrolase 1): involved in, IDA PMID:23601106; IDA PMID:26294762

GO term: deoxyribonucleotide catabolic process
The chemical reactions and pathways resulting in the breakdown of a deoxyribonucleotide, a compound consisting of deoxyribonucleoside (a base linked to a deoxyribose sugar) esterified with a phosphate group at either the 3' or 5'-hydroxyl group of the sugar.
Identifier: GO:0009264
Synonyms: deoxyribonucleotide breakdown; deoxyribonucleotide catabolism; deoxyribonucleotide degradation
Parent terms: is a catabolic process; is a deoxyribonucleotide metabolic process
